ketone biosynthetic process
Dictyostelium discoideum, Gene Ontology annotations

The chemical reactions and pathways resulting in the formation of ketones, a class of organic compounds that contain the carbonyl group, CO, and in which the carbonyl group is bonded only to carbon atoms. The general formula for a ketone is RCOR, where R and R are alkyl or aryl groups.

Identifier: GO:0042181
Synonyms: ketone anabolism; ketone biosynthesis; ketone formation; ketone synthesis
Parent terms: is a ketone metabolic process; is a small molecule biosynthetic process
Child terms with annotated genes: menaquinone biosynthetic process (1); DIF-1 biosynthetic process (2); vitamin K biosynthetic process (5); quinone biosynthetic process (14)
Aspect: biological process
Evidence codes: IEA electronic annotation

Genes annotated directly (1):
- coq5 (ubiE/COQ5 methyltransferase family protein): involved in, IEA

Further genes annotated to more specific terms (20):
- coq7 (ubiquinone biosynthesis protein)
- DDB_G0295777 (UbiA prenyltransferase family protein)
- coq9 (ubiquinone biosynthesis protein)
- DDB_G0288729 (zinc-containing alcohol dehydrogenase)
- DDB_G0286673 (hypothetical protein)
- dmtA (O-methyltransferase family 2 protein)
- DDB_G0292976 (hypothetical protein)
- abkA (ABC1 family protein kinase)
- coq3 (3,4-dihydroxy-5-hexaprenylbenzoate methyltransferase)
- coq1 (hexaprenyl pyrophosphate synthetase)
- coq6 (hypothetical protein)
- coq2 (4-hydroxybenzoate nonaprenyltransferase)
- stlB (beta-ketoacyl synthase family protein)
- ndufa9 (NADH dehydrogenase [ubiquinone] 1 alpha subcomplex subunit 9, mitochondrial)
- DDB_G0287509 (UbiA prenyltransferase family protein)
- DDB_G0275791 (hypothetical protein)
- DDB_G0269330 (hypothetical protein)
- DDB_G0289895 (hypothetical protein)
- DDB_G0289897 (hypothetical protein)
- coq4 (coenzyme Q biosynthesis protein)
